Compound: Sodium acetate
Species: Homo sapiens
Database: DSigDB
Evidence: approved drug, PubChem bioassay activity

Targets (1):
- CA1 (carbonic anhydrase 1): Ki 10.8 uM
